Plutella xylostella: curated Gene Ontology annotations
Source: UniProt-GOA
Evidence codes: ISS sequence or structural similarity

cytoplasmic translation (biological process, GO:0002181)
- RpS29 (Small ribosomal subunit protein uS14): involved in, ISS

zinc ion binding (molecular function, GO:0008270)
- RpS29: enables, ISS

cytoplasm (cellular component, GO:0005737)
- RpS29: located in, ISS
- RpS21 (Small ribosomal subunit protein eS21): located in, ISS

cytosolic small ribosomal subunit (cellular component, GO:0022627)
- RpS29: part of, ISS

ribosome (cellular component, GO:0005840)
- RpS29: part of, ISS

rough endoplasmic reticulum (cellular component, GO:0005791)
- RpS29: located in, ISS
- RpS21: located in, ISS
